# ZNF407 (zinc finger protein 407)

Organism: Homo sapiens
Source: TFLink, small- and large-scale evidence

Targets (1738):
AAAS, AAR2, AARSD1, ABCA7, ABCB9, ABHD11, ABHD13, ABHD16A, ACAD10, ACAD8, ACADSB, ACD, ACOX1, ACOX3, ACOXL, ACTMAP, ACTN2, ADAMTS6, ADAT2, ADGRE3, ADGRG1, ADO, ADRA1A, AEBP2, AFF4,
AGBL5, AGGF1, AGPAT1, AGTRAP, AHCYL1, AHDC1, AIDA, AK2, AKAP11, AKAP3, AKAP8L, ALDH1A2, ALDH6A1, ALDOA, ALG1, ALG14, ALG9, ALKBH2, ALKBH6, ALS2, AMOT, ANAPC13, ANG, ANKHD1, ANKHD1-EIF4EBP3,
ANKIB1, ANKMY2, ANKRD13A, ANKRD17, ANKRD34A, ANKRD36, ANKZF1, ANO1, ANO10, ANO6, AP1S1, AP2A1, AP3B1, AP4B1, AP4E1, AP4S1, AP5M1, AP5S1, APEX1, APH1A, APIP, APOBEC3D, APOBEC3F, APOBEC3G, APOO,
APOOL, ARF4, ARF6, ARFGAP2, ARFGEF1, ARFGEF2, ARHGAP11A, ARHGAP11B, ARHGAP29, ARHGAP6, ARHGEF12, ARHGEF26, ARID1B, ARID3C, ARID5A, ARL16, ARL3, ARL5A, ARL5B, ARL6IP6, ARMC1, ARMC5, ARMC6, ARMCX6, ARPC1A,
ARPC1B, ARPC4, ARPC4-TTLL3, ARPC5, ARV1, ASAH1, ASAH2B, ASB3, ASB7, ASXL1, ATAD3A, ATAD3B, ATAD5, ATF1, ATF2, ATF4, ATF5, ATF6, ATG3, ATG4A, ATG4B, ATG4C, ATG9A, ATP13A4, ATP5PF,
ATP5PO, ATP6V0B, ATP6V1C1, ATP6V1F, ATP6V1G1, ATP6V1H, ATP8A1, ATPAF2, ATPSCKMT, ATR, ATRN, B4GALT3, B4GALT4, B4GAT1, B9D1, BABAM1, BAG6, BANP, BARD1, BAX, BAZ1B, BBIP1, BBS1, BBS5, BCAR3,
BCCIP, BCL2L13, BCL6, BCR, BIN1, BLMH, BLOC1S1, BLOC1S6, BMERB1, BMF, BNIP1, BOD1L1, BORCS7, BORCS7-ASMT, BRAP, BRD10, BRD7, BRIP1, BRIX1, BROX, BRPF1, BSDC1, BSG, BTD, BTN2A2,
BUD13, BYSL, BZW2, C12orf57, C17orf58, C17orf75, C19orf38, C19orf47, C1orf174, C1orf53, C20orf96, C2CD2, C2CD3, C2orf42, C5orf52, C9orf43, C9orf72, CA13, CABIN1, CALCOCO1, CALR, CAPG, CAPN10, CAPRIN1, CAPS2,
CARD8, CARF, CASP9, CCAR1, CCDC107, CCDC13, CCDC142, CCDC150, CCDC159, CCDC18, CCDC24, CCDC33, CCDC47, CCDC74A, CCN1, CCND3, CCNT1, CCNT2, CCT3, CCT5, CCT6A, CD164, CD70, CDC123, CDC14A,
CDC20, CDC25C, CDC42SE1, CDC50A, CDC6, CDCA3, CDIPT, CDK12, CDK20, CDK4, CDK5RAP2, CDK5RAP3, CDK7, CDKAL1, CDKL1, CDKL3, CDKN1B, CDS2, CENPA, CENPE, CENPL, CENPS, CENPS-CORT, CENPT, CENPU,
CEP152, CEP162, CEP170, CEP295, CEP43, CEP63, CEP95, CERS4, CES2, CFAP418, CFAP46, CFAP52, CFAP65, CFAP69, CGGBP1, CGRRF1, CHAF1A, CHCHD3, CHCHD4, CHCHD5, CHCT1, CHD1, CHEK1, CHERP, CHIC1,
CHM, CHMP3, CHMP4A, CHMP6, CHMP7, CHST10, CHSY1, CHURC1, CHURC1-FNTB, CIAO2A, CIAO2B, CIPC, CISD1, CKS1B, CLASP1, CLCN6, CLCN7, CLDN12, CLEC2B, CLN3, CLPP, CLPTM1, CLPX, CLUH, CMC2,
CMTR2, CNEP1R1, CNOT9, CNPPD1, CNPY2, CNTD1, CNTNAP2, CNTRL, COA3, COA5, COA6, COASY, COG7, COIL, COL16A1, COMMD1, COMMD10, COMMD4, COMMD9, COPA, COPB1, COPS4, COPS6, COPS7A, COQ10B,
COQ4, COQ5, COX11, COX20, COX5A, COX6A1, COX6C, CPEB4, CPS1, CRAMP1, CREBL2, CRIPT, CRYZ, CRYZL1, CSDE1, CSTB, CTCFL, CTDSP1, CTDSPL2, CTSB, CUEDC2, CUL2, CUL5, CUL9, CWF19L1,
CWF19L2, CXCL2, CXorf58, CXXC1, CYB5B, CYB5D1, CYRIB, DAD1, DARS1, DARS2, DAXX, DBF4B, DBT, DCAF12, DCAF13, DCLRE1A, DCLRE1B, DCTN4, DCUN1D3, DDHD1, DDOST, DDX23, DDX28, DDX3X, DDX41,
DDX42, DDX5, DDX54, DDX60L, DEDD, DEGS1, DELE1, DENND6A, DEPDC1, DEPDC4, DERL2, DGAT1, DHFR, DHPS, DHX16, DHX29, DHX32, DHX33, DHX40, DIDO1, DIPK2A, DIS3L2, DLAT, DMTN, DMXL1,
DMXL2, DNAAF10, DNAAF11, DNAAF19, DNAH2, DNAJA4, DNAJB13, DNAJC1, DNAJC16, DNAJC18, DNAJC19, DNAJC27, DNMBP, DOCK4, DOHH, DOLK, DPP3, DPP9, DRC3, DTL, DTYMK, DUS2, DUS3L, DUSP1, DUSP12,
DUSP18, DVL2, DYNC1I2, DYNC2H1, DYNLRB2, DYRK2, DYRK4, E2F6, EARS2, EBF2, EDC3, EED, EEF1AKMT3, EEF1B2, EEF2, EFHB, EFNA3, EFTUD2, EGFL7, EHD1, EI24, EIF1B, EIF2A, EIF2B4, EIF2B5,
EIF3B, EIF3M, EIF4B, EIF4ENIF1, EIF4G1, EIF4H, EIF6, EIPR1, ELAVL1, ELF1, ELK4, ELMOD3, ELP2, ELP3, ELP6, EMC2, EME1, EMX1, ENO4, ENPP3, ENTPD6, EP400, EPG5, EPHA3, EPN1,
ERC1, ERCC5, ERI2, ERLEC1, ERLIN1, ERLIN2, ERMP1, ERP29, ESF1, ESS2, ETV1, EXO1, EXOC5, EXOC7, EXOG, EXOSC3, FADS2, FAH, FAHD1, FAHD2A, FAM111A, FAM117A, FAM135A, FAM13A, FAM161A,
FAM168A, FAM168B, FAM187A, FAM216A, FAM228B, FAM47E, FAM53C, FAM78B, FANK1, FAS, FASTKD2, FASTKD3, FASTKD5, FBXO16, FBXO22, FBXO24, FBXO31, FBXO33, FBXW11, FCHO2, FCMR, FDX2, FEM1B, FEN1, FGD6,
FGF13, FGGY, FITM2, FIZ1, FKBPL, FKSG49, FKSG62, FLAD1, FLCN, FMC1, FMNL2, FMR1, FN3KRP, FNDC3A, FNTB, FOLR1, FOXA3, FOXM1, FOXN3, FPGT, FRA10AC1, FRG1, FRRS1, FSAF1, FTO,
FUBP3, FUT1, FZD9, G3BP2, G6PC3, GABPA, GABPB1, GABPB2, GALE, GALNS, GANC, GAR1, GART, GATAD2B, GBA1, GCA, GDAP2, GDF11, GDF9, GEMIN5, GET1, GET4, GFI1B, GGCX, GID4,
GID8, GIGYF2, GINS1, GIPC2, GIT2, GKAP1, GLA, GLCE, GLI1, GLMP, GMFB, GNB2, GNPAT, GNS, GOLGA4, GOLGA8A, GOLGA8B, GOLGB1, GORAB, GORASP2, GPI, GPN3, GPR107, GPR3, GPS2,
GRPEL1, GSDMD, GSPT1, GSPT2, GSTM4, GTF2B, GTF2F2, GTF2H1, GTF3C2, GTF3C6, GTPBP4, GTPBP6, GUSB, H2AC21, H2AC25, H2BC26, H4C1, H6PD, HACL1, HACL2, HAGH, HAPSTR1, HAUS4, HAX1, HDDC2,
HDGF, HEATR1, HEPH, HEXA, HGS, HIPK1, HIRIP3, HJV, HMG20A, HMGB3, HMGN4, HNRNPA3, HNRNPD, HNRNPF, HNRNPH2, HOOK2, HOXB6, HOXB7, HOXC13, HPS5, HRC, HSD11B1L, HSD17B12, HSD3B7, HSDL2,
HSP90AB1, HSPA6, HSPBAP1, HSPG2, HUS1, HYAL2, ICA1L, ICAM2, IER2, IER3IP1, IFNAR1, IFRD2, IFT140, IFT25, IFT38, IFT70B, IFT74, IGF2BP3, IGFLR1, IKZF2, IKZF5, IL13RA1, IL23A, IL4I1, IL5,
IL5RA, ILF2, ILF3, ILK, ING5, INO80B, INO80B-WBP1, INO80C, INO80E, INPP5K, INSIG2, INTS2, INTS4, INTS7, IPO9, IRAK1BP1, IREB2, IRGQ, ISLR2, ISOC1, ITGA2, ITGA7, ITSN1, JMJD8, KANSL3,
KAT14, KAT5, KBTBD4, KCNAB1, KCNJ11, KCNN3, KCTD3, KDF1, KDM4C, KDM6B, KDSR, KHDRBS1, KIAA0513, KIAA0753, KIAA1958, KIF13B, KIF16B, KIF22, KIF27, KIF3C, KIF9, KIFC1, KLHDC1, KLHL12, KLHL18,
KLHL25, KLHL28, KLHL7, KLHL8, KLK1, KLRG1, KMT2A, KMT5A, KNL1, KNOP1, KNTC1, KPNA6, KPTN, KRABD3, KRIT1, KRR1, KRT7, L3MBTL2, LAD1, LAMP1, LAMTOR1, LAMTOR2, LAMTOR5, LANCL1, LANCL2,
LARP7, LARS1, LATS2, LCMT2, LEFTY2, LENG8, LGALS3BP, LGALS8, LHX1, LHX4, LIG4, LIMK2, LIN52, LIN7C, LINS1, LIPT1, LNPK, LONP2, LPCAT4, LRCH4, LRP3, LRRC14, LRRC27, LRRC37A3, LRRC46,
LRRIQ1, LRRIQ3, LSM6, LSR, LTA4H, LTBP4, LTO1, LUC7L, LYPLAL1, LYRM1, LYSMD1, LZTS2, MACC1, MAD2L1, MAG, MAN1A1, MANSC1, MAP1LC3B, MAP2K7, MAP3K14, MAP3K3, MAP3K4, MAPDA, MAPK3, MAPK8IP3,
MAPKBP1, MARCHF8, MARK2, MAZ, MBD5, MBD6, MBLAC2, MBTD1, MBTPS1, MCCC1, MCFD2, MCL1, MCM8, MCMBP, MCOLN1, MCRIP2, MCRS1, MCTS1, MDH1B, MED11, MED12, MED18, MED20, MED23, MED28,
MED29, MESD, METAP1, METTL1, METTL26, METTL2A, METTL2B, MFAP3L, MFF, MFSD1, MGAT4B, MGME1, MGST3, MIA3, MICOS13, MIGA2, MINPP1, MIS12, MIS18A, MIS18BP1, MISFA, MITD1, MKKS, MLLT1, MLST8,
MMAA, MMAB, MMADHC, MMS19, MNT, MORC2, MORF4L2, MPG, MPV17, MPV17L2, MROH8, MRPL10, MRPL13, MRPL17, MRPL19, MRPL22, MRPL27, MRPL30, MRPL35, MRPL46, MRPL47, MRPS11, MRPS18B, MRPS2, MRPS21,
MRPS27, MRPS31, MRPS33, MRPS35, MRTFA, MSH3, MSL2, MSL3, MSRA, MST1, MTBP, MTFR2, MTHFR, MTHFS, MTIF3, MTLN, MTMR10, MTMR4, MTPAP, MTREX, MTRR, MTX2, MVB12A, MVK, MX1,
MXRA8, MYCBP2, MYDGF, MYG1, MYH9, MYL12A, MYNN, MYO15B, MYO1C, MYO6, NAA15, NAA16, NAA30, NAA38, NAALADL2, NACAD, NAGA, NAMPT, NAPG, NAT10, NAT9, NBAS, NCEH1, NCOA7, NCSTN,
NDUFA7, NDUFA9, NDUFAF1, NDUFAF5, NDUFB5, NDUFB8, NDUFC1, NDUFS1, NDUFS3, NDUFS4, NDUFV2, NECAB2, NECAP1, NEIL2, NELFA, NEMF, NEMP2, NEURL4, NFATC4, NFKBIE, NFKBIZ, NFX1, NHLRC2, NHP2, NIF3L1,
NIPAL1, NKAIN1, NLK, NME1, NME2, NME5, NOL6, NOP10, NPHP1, NPRL3, NPY1R, NR1D1, NR2C1, NR2F6, NR5A2, NRXN3, NSMCE2, NSRP1, NSUN6, NTHL1, NTMT1, NUDCD3, NUDT13, NUDT5, NUF2,
NUP155, NUP188, NUP42, NUP43, NUP50, NUP62, NUTF2, NUTM1, NXT2, OAZ2, OBI1, OCRL, ODAD3, ODF2L, ODR4, OGA, OGFOD2, OPA1, OR4N5, ORAI1, ORC4, OS9, OSGEP, OSTM1, PA2G4,
PABIR2, PABPN1, PACSIN2, PADI1, PAF1, PAIP2, PALM, PAN2, PARK7, PARP12, PASK, PAXBP1, PBK, PBLD, PBXIP1, PCBP2, PCGF3, PCM1, PCMTD2, PDCD2L, PDCL, PDE7A, PDE8A, PDGFB, PDIK1L,
PDXDC1, PEAK1, PEX11B, PEX19, PEX3, PFKFB3, PFKP, PGAM5, PGBD2, PGLS, PHC1, PHF12, PHF20L1, PHF23, PHKB, PHLDB1, PI4KB, PIAS2, PIAS4, PICALM, PICK1, PIERCE1, PIGB, PIGBOS1, PIGU,
PIP4K2C, PIP4P1, PIP5K1A, PIPOX, PISD, PJVK, PKIG, PKM, PKNOX1, PLAA, PLBD2, PLCD1, PLCG1, PLCH1, PLD3, PLEKHB2, PLEKHG3, PLEKHG5, PLEKHJ1, PLK4, PLK5, PLOD3, PLXDC1, PMEL, PMVK,
PNISR, PNO1, PNPT1, POC5, POGLUT3, POLB, POLD3, POLE3, POLG, POLR1C, POLR1D, POLR2D, POLR2I, POLR2J, POLR2L, POLR3A, POLR3E, POLR3G, POLR3GL, POLRMT, POP7, PPCS, PPEF1, PPIL3, PPM1L,
PPME1, PPOX, PPP1R10, PPP1R15A, PPP1R15B, PPP1R2, PPP1R35, PPP1R7, PPP2CA, PPP2R3C, PPP4R3B, PPP6C, PPP6R1, PPP6R3, PPRC1, PPT1, PRAC2, PRCC, PRKACA, PRKAR1A, PRKCI, PRKCSH, PRKRA, PRMT7, PRORP,
PRPF3, PRPF31, PRPF40A, PRPF40B, PRR11, PRR15, PRSS22, PSMA1, PSMA4, PSMA5, PSMB5, PSMC1, PSMC3IP, PSMD10, PSMD14, PSMD9, PSME3IP1, PSMG1, PSPH, PSRC1, PTBP1, PTCD2, PTCH1, PTMA, PTPN13,
PTPRE, PTPRF, PTPRK, PTTG1IP, PUM3, PUS1, PWWP2A, PYROXD1, QSOX1, QTRT1, RAB11A, RAB21, RAB27A, RAB3A, RAB3D, RAB3GAP2, RAB5A, RAB5B, RAB5C, RAB5IF, RAB8A, RABL6, RACGAP1, RAD1, RAD50,
RAD51, RAD51C, RAD51D, RAD52, RAD9A, RAD9B, RADX, RAI14, RALY, RANBP9, RANGAP1, RAP2A, RAPGEFL1, RASA1, RBBP4, RBIS, RBL2, RBM10, RBM15, RBM43, RBPJ, RC3H2, RCE1, RCHY1, RCOR1,
RCOR2, RELB, REPIN1, RETREG2, RETSAT, REXO5, RFC3, RFK, RFX3, RGL1, RGL2, RGS5, RHBDD1, RHNO1, RHOBTB1, RHOT1, RIMOC1, RITA1, RLIM, RNASE11, RNASE4, RNASEK, RNASEK-C17orf49, RNF113A, RNF114,
RNF121, RNF123, RNF126, RNF146, RNF220, RNF5, RNF8, RO60, ROCK1, RPA2, RPAP1, RPE, RPGR, RPGRIP1L, RPL24, RPL26, RPL26L1, RPL3, RPL32, RPL34, RPL36, RPL38, RPL5, RPL6, RPL7L1,
RPRD2, RPS12, RPS16, RPS19BP1, RPS24, RPS25, RPS26, RPS6KA1, RPS6KA5, RPS7, RPTOR, RPUSD4, RRP8, RSBN1, RSPRY1, RSRC2, RTCB, RUSF1, RWDD2B, S100A2, SACM1L, SAE1, SAMD8, SAMM50, SASS6,
SATB2, SBNO1, SCAMP1, SCFD2, SCNM1, SCRIB, SCYL2, SCYL3, SDAD1, SDCCAG8, SEC23A, SEC23IP, SEC31A, SECISBP2L, SELENOK, SELENOW, SEMA6A, SEPSECS, SEPTIN11, SEPTIN9, SERF2, SERP1, SERPINC1, SETDB1, SF3A2,
SFT2D1, SFXN2, SFXN5, SGMS1, SGO1, SH2D6, SHC1, SHLD3, SHOC2, SIAE, SIAH1, SIK3, SIN3A, SIRAL1, SIRT1, SIRT7, SKA2, SLC16A5, SLC25A32, SLC25A51, SLC27A1, SLC2A1, SLC30A6, SLC33A1, SLC35A3,
SLC35A5, SLC35E2A, SLC35F6, SLC36A1, SLC38A12, SLC38A2, SLC38A6, SLC39A6, SLC39A8, SLC49A4, SLC4A2, SLC68A1, SLC7A6OS, SLC9A5, SLCO2B1, SLMAP, SLX4IP, SMAD2, SMAP1, SMARCAD1, SMARCAL1, SMARCC2, SMARCD2, SMC2, SMC3,
SMCR8, SMG5, SMG6, SMIM29, SMIM31, SMN1, SMNDC1, SNAPC2, SNRPA, SNRPB2, SNRPC, SNX1, SNX17, SNX2, SNX5, SNX8, SOCS5, SON, SP2, SPA17, SPAG7, SPATA20, SPCS2, SPDL1, SPIN2B,
SPNS1, SPOCD1, SPTLC3, SQSTM1, SREBF2, SREK1, SRFBP1, SRR, SRRM1, SRRM2, SRRM5, SRRT, SRSF1, SRSF10, SS18, ST20, STAM2, STAU2, STC2, STK17B, STK25, STK32C, STK33, STK35, STK40,
STMN1, STRA6, STRN, STRN3, STX10, STX16, STX16-NPEPL1, STX1A, STX1B, STX4, STX8, STXBP4, SUB1, SUCO, SUDS3, SUGP2, SUGT1, SUPT16H, SUPT5H, SUPV3L1, SWT1, SYMPK, SYNCRIP, SYNGAP1, SYNGR3,
SYT12, SYT7, SYVN1, TAB3, TADA1, TADA3, TAF11, TAF6L, TAF8, TAL1, TARS1, TBCB, TBCD, TBCEL, TCHP, TCP11L1, TDG, TEKTIP1, TERF2, TEX14, TFPT, TGOLN2, THADA, THAP2, THAP4,
THAP6, THAP8, THYN1, TIA1, TIAL1, TICAM2, TIMM13, TIMM50, TIMM8A, TINAG, TIPE1, TJP1, TLCD3B, TLE3, TM9SF2, TMBIM1, TMBIM6, TMC5, TMCC3, TMCO1, TMED1, TMED10, TMED2, TMED7, TMEM106B,
TMEM116, TMEM128, TMEM129, TMEM168, TMEM184B, TMEM185A, TMEM205, TMEM222, TMEM231, TMEM242, TMEM247, TMEM248, TMEM250, TMEM254, TMEM258, TMEM259, TMEM267, TMEM39B, TMEM62, TMEM79, TMEM87A, TMF1, TNFAIP3, TNFRSF1A, TNFSF9,
TNIP1, TNNI3K, TNPO2, TNRC6B, TOE1, TOGARAM1, TOM1L2, TOMM40, TOMM5, TOP3A, TP53BP2, TPD52L2, TPR, TRAF3IP2, TRAF5, TRAPPC13, TRAPPC2L, TRAPPC4, TRAPPC8, TRAPPC9, TRGV3, TRIM23, TRIM33, TRIM36, TRIM41,
TRIQK, TRMT1, TRMT13, TRMT1L, TRMT5, TRMT6, TRNT1, TRPC4AP, TRPM4, TRUB2, TSACC, TSC1, TSC2, TSEN2, TSFM, TSGA10, TSLIG1, TSNARE1, TSPAN19, TSPAN4, TSPOAP1, TSPYL2, TTC13, TTC14, TTC23L,
TTC31, TTC32, TTC7A, TTL, TTLL11, TUBGCP2, TULP3, TXLNG, TXNDC17, TXNRD1, TYW3, TZMP1, U2SURP, UBAC2, UBALD2, UBAP2L, UBE2B, UBE2G2, UBE2M, UBE2N, UBE2Q1, UBE3A, UBE4B, UBFD1, UBOX5,
UBQLN4, UBTD1, UBXN1, UCHL5, UCKL1, UEVLD, UFC1, UFL1, UFSP1, ULK3, ULK4, UNC50, UPF2, UQCC6, UQCRC2, UQCRQ, URI1, UROS, USE1, USP1, USP28, USP32, USP34, USP37, USP39,
USP42, USP5, USP54, USP9X, USPL1, UTP14A, UTP18, UTS2B, VAC14, VAMP8, VANGL1, VGF, VIRMA, VOPP1, VPS26A, VPS26C, VPS29, VPS33A, VPS33B, VPS35L, VPS37C, VPS39, VPS50, VTA1, VTI1A,
WAC, WASF2, WASHC2A, WASHC2C, WASHC5, WBP2NL, WDR11, WDR12, WDR3, WDR36, WDR41, WDR43, WDR5, WDR62, WDR75, WDR83, WDR83OS, WWOX, WWP1, XPNPEP1, XRRA1, YBX1, YIF1B, YIPF3, YJU2,
YWHAZ, YY1, ZBED4, ZBED6, ZBTB17, ZBTB7C, ZBTB9, ZC2HC1C, ZC3H11A, ZC3H12D, ZC3H18, ZC4H2, ZCCHC24, ZCCHC7, ZDHHC1, ZDHHC21, ZDHHC6, ZDHHC7, ZEB1, ZFAND1, ZFAND2B, ZFC3H1, ZFTA, ZFYVE26, ZFYVE27,
ZGRF1, ZMYND12, ZNF133, ZNF16, ZNF175, ZNF184, ZNF207, ZNF226, ZNF277, ZNF292, ZNF302, ZNF320, ZNF322, ZNF324, ZNF333, ZNF350, ZNF384, ZNF407, ZNF449, ZNF451, ZNF460, ZNF511, ZNF511-PRAP1, ZNF512, ZNF514,
ZNF518A, ZNF524, ZNF575, ZNF576, ZNF577, ZNF580, ZNF581, ZNF599, ZNF609, ZNF613, ZNF638, ZNF646, ZNF649, ZNF654, ZNF668, ZNF672, ZNF684, ZNF691, ZNF699, ZNF721, ZNF747, ZNF75D, ZNF76, ZNF775, ZNF789,
ZNF793, ZNF823, ZNF839, ZNF84, ZNF865, ZNF879, ZNF891, ZNHIT1, ZNHIT6, ZRSR2, ZSWIM1, ZSWIM8, ZW10
